Disease: Choledocholithiasis
Species: Homo sapiens
Database: DisGeNET, all sources
UMLS: C0701818
Class: Disease or Syndrome

Score 0.3 or more (1):
- ASPG (asparaginase)

Score below 0.1, mostly text-mined (11):
OPN1MW, OPN1MW2, OPN1MW3, GPT, MAP3K8, SULT1E1, PLA2G15, SS18L1, UGT1A1, ACSS2, ACCS
